GO term: protein phosphatase binding
Species: Sus scrofa
Database: Gene Ontology annotations
Description: Binding to a protein phosphatase.
Identifier: GO:0019903
Parent terms: is a phosphatase binding
Child terms with annotated genes: protein phosphatase 1 binding (17); protein phosphatase 2B binding (6); protein phosphatase 2A binding (13)
Aspect: molecular function
Evidence codes: IBA biological aspect of ancestor; IEA electronic annotation; ISS sequence or structural similarity

Genes annotated directly (4):
- MYO16 (myosin XVI): enables, IBA
- NPTXR (neuronal pentraxin receptor): enables, ISS
- LOC106510645 (myotubularin-related protein 9-like): enables, IBA
- CDH5 (cadherin 5): enables, IBA

Genes annotated directly: enables, IEA (45):
- AMBRA1 (autophagy and beclin 1 regulator 1)
- ANAPC4 (anaphase promoting complex subunit 4)
- ANAPC5 (anaphase promoting complex subunit 5)
- ANAPC7 (anaphase promoting complex subunit 7)
- ANK1 (ankyrin 1)
- AP3B1 (adaptor related protein complex 3 subunit beta 1)
- CDH2 (cadherin 2)
- CSF1R (colony stimulating factor 1 receptor)
- EIF2AK3 (eukaryotic translation initiation factor 2 alpha kinase 3)
- FBXL2 (F-box and leucine rich repeat protein 2)
- FCRL6 (Fc receptor like 6)
- GTF2F1 (general transcription factor IIF subunit 1)
- IQGAP1 (IQ motif containing GTPase activating protein 1)
- ITGA1 (integrin subunit alpha 1)
- JAK1 (Janus kinase 1)
- JAK3 (Janus kinase 3)
- KDSR (3-ketodihydrosphingosine reductase)
- LCK (LCK proto-oncogene, Src family tyrosine kinase)
- MAP3K5 (mitogen-activated protein kinase kinase kinase 5)
- MAPK14 (mitogen-activated protein kinase 14)
- MARK3 (microtubule affinity regulating kinase 3)
- MET (MET proto-oncogene, receptor tyrosine kinase)
- MVP (major vault protein)
- NEK2 (NIMA related kinase 2)
- PDLIM4 (PDZ and LIM domain 4)
- PIK3R1 (phosphoinositide-3-kinase regulatory subunit 1)
- PIK3R2 (phosphoinositide-3-kinase regulatory subunit 2)
- PPME1 (protein phosphatase methylesterase 1)
- PPP1R3C (protein phosphatase 1 regulatory subunit 3C)
- PPP1R3F (protein phosphatase 1 regulatory subunit 3F)
- PPP1R3G (protein phosphatase 1 regulatory subunit 3G)
- PPP6R1 (protein phosphatase 6 regulatory subunit 1)
- PPP6R2 (protein phosphatase 6 regulatory subunit 2)
- PPP6R3 (protein phosphatase 6 regulatory subunit 3)
- PTPRT (protein tyrosine phosphatase receptor type T)
- RACK1 (receptor for activated C kinase 1)
- ROS1 (ROS proto-oncogene 1, receptor tyrosine kinase)
- SHOC2 (SHOC2 leucine rich repeat scaffold protein)
- SKAP1 (src kinase associated phosphoprotein 1)
- STX17 (syntaxin 17)
- TBK1 (TANK binding kinase 1)
- TRAF2 (TNF receptor associated factor 2)
- VCP (valosin containing protein)
- VRK3 (VRK serine/threonine kinase 3)
- YWHAZ (tyrosine 3-monooxygenase/tryptophan 5-monooxygenase activation protein zeta)

Genes annotated directly: enables, IBA; IEA (8):
CTNNB1, JUP, MTMR4, CD22, CLEC12B, MTMR9, MTMR3, STYXL1

Further genes annotated to more specific terms (30):
- PPP1R11 (protein phosphatase 1 regulatory inhibitor subunit 11)
- PPP1R10 (protein phosphatase 1 regulatory subunit 10)
- MFHAS1 (multifunctional ROCO family signaling regulator 1)
- PPP1R15B (protein phosphatase 1 regulatory subunit 15B)
- GNA12 (G protein subunit alpha 12)
- CTTNBP2NL (CTTNBP2 N-terminal like)
- ATP2B4 (ATPase plasma membrane Ca2+ transporting 4)
- FER (FER tyrosine kinase)
- SMG5 (SMG5 nonsense mediated mRNA decay factor)
- PHACTR4 (phosphatase and actin regulator 4)
- ENSA (endosulfine alpha)
- SPHK1 (sphingosine kinase 1)
- PPP1R15A (protein phosphatase 1 regulatory subunit 15A)
- DAB2IP (DAB2 interacting protein)
- PPP1R3E (protein phosphatase 1 regulatory subunit 3E)
- SOD1 (superoxide dismutase 1)
- SLC9A1 (solute carrier family 9 member A1)
- SH3RF2 (SH3 domain containing ring finger 2)
- PPP3CB (protein phosphatase 3 catalytic subunit beta)
- PABIR1 (PP2A Aalpha (PPP2R1A) and B55A (PPP2R2A) interacting phosphatase regulator 1)
- DYNLT4 (dynein light chain Tctex-type 4)
- FOXO1 (forkhead box O1)
- ANKLE2 (ankyrin repeat and LEM domain containing 2)
- NFATC1 (nuclear factor of activated T cells 1)
- PPP1R3D (protein phosphatase 1 regulatory subunit 3D)
- PPP1R3A (protein phosphatase 1 regulatory subunit 3A)
- AKAP5 (A-kinase anchoring protein 5)
- PPP1R3B (protein phosphatase 1 regulatory subunit 3B)
- KCNQ1 (potassium voltage-gated channel subfamily Q member 1)
- ARPP19 (cAMP regulated phosphoprotein 19)
